Organism: Homo sapiens
Source: Probes & Drugs

Targets (11):
- CHRNB3 (cholinergic receptor nicotinic beta 3 subunit): biochemical pActivity 5.77
- CHRNA5 (cholinergic receptor nicotinic alpha 5 subunit): biochemical pActivity 5.77
- CHRNB4 (cholinergic receptor nicotinic beta 4 subunit): biochemical pActivity 5.77
- CHRNA9 (cholinergic receptor nicotinic alpha 9 subunit): biochemical pActivity 5.77
- CHRNB2 (cholinergic receptor nicotinic beta 2 subunit): biochemical pActivity 5.77
- CHRNA7 (cholinergic receptor nicotinic alpha 7 subunit): biochemical pActivity 5.77
- CHRNA2 (cholinergic receptor nicotinic alpha 2 subunit): biochemical pActivity 5.77
- CHRNA4 (cholinergic receptor nicotinic alpha 4 subunit): biochemical pActivity 5.77
- CHRNA6 (cholinergic receptor nicotinic alpha 6 subunit): biochemical pActivity 5.77
- CHRNA3 (cholinergic receptor nicotinic alpha 3 subunit): biochemical pActivity 5.77
- CHRNA10 (cholinergic receptor nicotinic alpha 10 subunit): biochemical pActivity 5.77

Compound: PD218598
